# Cercopithecine betaherpesvirus 5 membrane protein RL11K (gene: RL11K)

Organism: Homo sapiens
Source: Enrichr library Virus-Host PPI P-HIPSTer 2020
Set type: human proteins that interact, or are predicted to interact, with a virus or viral protein
Resource: http://phipster.org/

Genes (19):
ARHGEF4 ATM BRCA1 CDK2 CSNK2A1 EGFR GRB2 GSK3B SFN SRC STAT1 STAT3 TRIB3 YWHAB YWHAE YWHAG YWHAH YWHAQ YWHAZ
